# mammary gland epithelium development

Organism: Sus scrofa
Source: Gene Ontology annotations
Aspect: biological process
Evidence codes: IEA electronic annotation

The process whose specific outcome is the progression of the mammary gland epithelium over time, from its formation to the mature structure. The mammary gland is a large compound sebaceous gland that in female mammals is modified to secrete milk.

Genes annotated directly (2):
- WNT2 (Wnt family member 2): involved in, IEA
- WNT3 (Wnt family member 3): involved in, IEA

Further genes annotated to more specific terms (10):
- EPHA2 (EPH receptor A2)
- ERBB4 (erb-b2 receptor tyrosine kinase 4)
- FOXB1 (forkhead box B1)
- ID2 (inhibitor of DNA binding 2)
- IRF6 (interferon regulatory factor 6)
- LATS1 (large tumor suppressor kinase 1)
- LBH (LBH regulator of Wnt signaling pathway)
- PERP (p53 apoptosis effector related to PMP22)
- SCRIB (scribble planar cell polarity protein)
- ZNF703 (zinc finger protein 703)

Identifier: GO:0061180
Synonyms: breast epithelium development
Parent terms: is a epithelium development; part of mammary gland development
Child terms with annotated genes: mammary gland epithelial cell proliferation (2); mammary gland duct morphogenesis (3); mammary gland epithelial cell differentiation (7)
